# L-threonine biosynthetic process

Organism: Candida albicans SC5314
Source: Gene Ontology annotations
Aspect: biological process
Evidence codes: IBA biological aspect of ancestor; IMP mutant phenotype

The chemical reactions and pathways resulting in the formation of L-threonine (2-amino-3-hydroxybutyric acid), a polar, uncharged, essential amino acid found in peptide linkage in proteins.

Genes annotated directly (3):
- HOM2 (aspartate-semialdehyde dehydrogenase): involved in, IBA
- HOM6 (homoserine dehydrogenase): acts upstream of or within, IMP PMID:27089825
- THR4 (threonine synthase): involved in, IBA

Identifier: GO:0009088
Synonyms: threonine anabolism; threonine biosynthesis; threonine formation; threonine synthesis
Parent terms: is a L-threonine metabolic process; is a aspartate family amino acid biosynthetic process
